Phenotype: facial nerve development
Species: Danio rerio
Database: ZFIN single-gene phenotypes, by affected structure or process
Description: The process whose specific outcome is the progression of the facial nerve over time, from its formation to the mature structure. This sensory and motor nerve supplies the muscles of facial expression and the expression and taste at the anterior two-thirds of the tongue. The principal branches are the superficial ophthalmic, buccal, palatine and hyomandibular. The main trunk synapses within pterygopalatine ganglion in the parotid gland and this ganglion then gives off nerve branches which supply the lacrimal gland and the mucous secreting glands of the nasal and oral cavities.
Identifier: GO:0021561
Synonyms: cranial nerve 7 development; cranial nerve VII development
Parent terms: is a cranial nerve development; part of preganglionic parasympathetic fiber development
Child terms with annotated genes: facial nerve morphogenesis (1)
Aspect: biological process

Genes whose perturbation gives this phenotype (5):
- celsr2 (cadherin, EGF LAG seven-pass G-type receptor 2): (disrupted) celsr2<rw71/rw71> ZDB-PUB-050419-6
- hoxb1a (homeobox B1a): (disrupted) rw0Tg + MO1-hoxb1a ZDB-PUB-071118-1
- rest (RE1-silencing transcription factor): (disrupted) rest<sbu29/sbu29>; vu12Tg ZDB-PUB-120907-15; (disrupted) rest<sbu29/sbu29>; rw0Tg ZDB-PUB-120907-15
- scrib (scribble planar cell polarity protein): (disrupted) scrib<rw16/rw16> ZDB-PUB-050419-6
- vangl2 (VANGL planar cell polarity protein 2): (disrupted) vangl2<rw75> ZDB-PUB-050419-6

Further genes annotated to more specific terms (1):
mdga2a
